# polyprenol biosynthetic process

Organism: Dictyostelium discoideum
Source: Gene Ontology annotations
Aspect: biological process
Evidence codes: IBA biological aspect of ancestor

The chemical reactions and pathways resulting in the formation of polyprenols, prenols with more than 4 isoprenoid residues, which may be all-trans, or a mixture of cis and trans.

Genes annotated directly (1):
- DDB_G0291436 (hypothetical protein): involved in, IBA

Identifier: GO:0016094
Synonyms: polyprenol anabolism; polyprenol biosynthesis; polyprenol formation; polyprenol synthesis
Parent terms: is a isoprenoid biosynthetic process; is a polyprenol metabolic process; is a alcohol biosynthetic process
